Organism: Homo sapiens
Source: ChEA3 tissue library, hematopoietic
Content: genes co-expressed with the factor in samples of this tissue

Co-expressed genes (300):
CHGA, NSG2, CDK5R2, TFAP2B, TRIM67, MAB21L1, NEFL, TH, INA, PHF21B, CNTFR, L1CAM, HRH3, CPLX2, SNAP91, MARCHF11, PHYHIPL, TAGLN3, NEFM, CELF3, SHC3, STMN2, SLC18A3, NMNAT2, PCDHA8,
CH17-140K24.5, HMX1, GRIA2, FAM163B, SRRM3, MYCN, MAB21L2, PRPH, IGSF9B, VGF, GNAO1, NRCAM, FABP6, SCRT2, PHOX2A, MAP2, TLX2, HAND2, INSM2, RGS5, VIP, HOXD9, GAP43, DDC, TPBGL,
TUB, ST8SIA2, ELAVL4, AC009336.19, ADAMTS19, PLPPR5, PCDHB6, KIF5C, NACAD, SLITRK6, FAM167A, FAIM2, TBX3, PDZD4, SCGN, DPYSL4, RIMS4, SNAP25, LGR5, SCRT1, CHST8, XKR7, HOXD4, DQX1, SYN2,
UNC5B, CACNG7, ATP1A3, SCG2, MEX3A, ADAMTS9, RTL5, PCDHB4, RP11-656G20.1, NKAIN1, CEND1, HOXC5, ANK2, SYNPO2, RIMBP2, PRSS12, PCDHA12, GRIN1, TBX2, HOXC8, CHRM2, CNTN2, KCNC1, CHRNB2, FEV,
SFRP1, SLC6A15, CLVS2, RBFOX2, UCHL1, GAL3ST3, AC009014.3, HOXC4, PCDHA11, KIF21A, JPH4, DOK4, KIF26B, TUBB2B, PLPPR4, CRMP1, LRRC4B, TMEM198, NPY2R, PDIA2, KLHL13, RP11-415I12.2, DCX, ADAM23, CBLN1,
INSRR, ACTL6B, IGFBPL1, TCEAL7, C14orf132, DPT, ODAM, EML5, CRABP2, ASCL1, PFN2, GPR50, HOXD8, VAX2, OLFM2, B4GALNT1, OR5AO1P, GPRIN1, FAM222A, PCDHA2, MLLT11, TMEM151B, HR, UNC5A, MTUS1,
SCG5, CACNG4, LRRTM1, KCNJ8, COL22A1, KIAA0408, RAI2, UNC5C, CCND1, MACROH2A2, SYT4, GATA3, CNTN1, PCDHAC2, RET, TWIST1, ELAVL3, MARK1, KCNQ2, MAP1B, TBX20, ATP2B3, NES, ISL1, HOXD3,
SEZ6L2, TRIO, DCHS1, PCDHGC4, HCN2, PCDHGC3, PTN, PRSS3, GULP1, CSRNP3, POPDC3, TRIL, PTPRN, RP3-403A15.5, KRTAP5-2, WI2-2221J1.1, RASL11B, SCARF2, ABCD2, CAMSAP2, CDH24, RP11-703I16.2, CPE, PCDHB10, BCHE,
ZNF536, ESRRG, CAMKV, B4GALNT4, DGKI, NCAM1, XPR1, NCS1, TUBB3, KIF3C, KIF26A, ARHGEF25, HMGCLL1, DAB2IP, GDAP1L1, SMAD9, RP11-359E7.3, RNF112, FAM163A, DKK1, TEAD1, MSANTD3-TMEFF1, RTN1, MTCL3, CEP44,
TTBK1, FBP2, GREM1, GNG4, TCAF1, DPYSL5, NYAP1, TBX22, ADGRL1, RBP1, ABCA3, PCDHA14, AC023274.6, HPCAL4, VANGL2, RAB3A, SCG3, CHRNA3, TAFA5, ALCAM, STOX2, ZNF423, CCDC3, ENPP2, MXRA7,
CCDC89, FERMT2, PCDHA1, HSPA12A, SYN1, GALNT13, RP11-834C11.12, TMEM178B, GAL, SEZ6L, DBN1, EEF1A2, TMEM108, GRM8, DDR2, KCTD16, OGDHL, TRAM1L1, IL13RA2, PTMS, MYO1B, CCDC177, EDNRA, MAP6, FDCSP,
SYT1, CXXC4, CTXN2, GFRA2, PGAP1, C1QL4, ADAM22, RGS4, IGFBP5, CADM1, HEY1, KB-1269D1.8, ARVCF, NETO2, AL589743.1, PLEKHA6, KIF1A, PRIMA1, DBH, SEPTIN3, UNC13A, NSG1, TM4SF4, PCDH1, SOX11

Transcription factor: PHOX2B (paired like homeobox 2B)
